Organism: Gallus gallus
Source: Gene Ontology annotations
Aspect: biological process
Evidence codes: IBA biological aspect of ancestor

Genes annotated directly (1):
- FICD (FIC domain containing): involved in, IBA

GO term: protein adenylylation
The addition of an adenylyl group (adenosine 5'-monophosphate; AMP) to a protein amino acid.
Identifier: GO:0018117
Synonyms: protein adenylation; protein amino acid adenylylation; protein AMPylation
Parent terms: is a protein nucleotidylation
